Organism: Homo sapiens
Source: HGNC gene groups

Members (2):
- LACTB
- LACTBL1

Gene group: Serine beta lactamase family
References: PMID:18226203.
Identifier: HGNC group 1791
